Organism: Mus musculus
Source: RegNetwork

Targets (2):
Krtap16-1 Meis1

Regulator: Hoxc13 (homeobox C13)
